Organism: Homo sapiens
Source: Enrichr library Rummagene signatures
Set type: gene sets mined from supplementary tables of open-access papers
Resource: https://rummagene.com/

Labelled up (643):
ZNF532, CTSC, IFRD1, LIFR, NAMPT, CPM, EIF3J, ZC3H11A, UCN2, FGF2, IQCJ-SCHIP1, MKNK2, MARCKS, IER2, TMEM168, ZNF48, TMEM184B, TFG, ARFIP1, LRIG1, VLDLR, KLF4, MOSPD1, SLC2A3, MED29,
TAS2R20, HIPK3, PWP2, SLC4A7, SAT1, SGPL1, TGFBR2, COL1A1, KLF11, IGF2BP1, BRWD3, SLC25A13, OGFRL1, TDG, PCMTD1, SERPINF1, LPP, RCHY1, ACTR1A, AOX1, PNRC2, DDIT4, RHNO1, GDF6, ACVR2B,
SERPINB7, BBC3, ANKHD1-EIF4EBP3, TNFRSF10A, TAF11, GPAT3, FAM199X, PKIA, JPT2, PANK3, TMEM268, TMED5, CUL5, IFIT1, IFI44, AK6, PPAN, SBNO1, VDR, CANX, PTGFR, TAS2R46, GDF5, PPP1R15B, TOX,
AGPS, SSH1, LASP1, RANBP2, OSTM1, LRRC17, JUN, LYPLA2, ALDH1L2, MATR3, PTEN, SDCBP, SOD2, PEG10, PPP2R3C, KMT5B, FJX1, CRK, FOSB, LCLAT1, PCGF3, ANKHD1, RC3H2, GPSM3, COL24A1,
SNAP23, PHF10, CHMP7, PALM2AKAP2, TAS2R19, HIPK2, WNT5A, CCN2, RIMKLB, AKIRIN1, GMCL2, ISY1, THUMPD1, GMCL1, CASP3, IER3, SAMTOR, PPP1R3B, SPARC, LACTB, EPSTI1, ARL15, QPCT, MSANTD3-TMEFF1, TRIL,
ATF3, TAS2R45, SCML2, PER1, GAN, SRPX2, TMEM164, SIK1, VPS54, SLC18B1, MED28, PLAGL1, RO60, SLC7A11, SP100, PTPRK, ZFP36L1, UBE2V2, POLR3G, ME1, PPP1R2, TVP23C, MNDA, EFR3A, IRAK4,
PTBP3, SH3GLB1, PAIP2, CFH, IFITM3, CDK6, BNIP3L, CILK1, CSNK1G3, NECTIN2, ARHGAP42, HDHD5, CDKN2A, ARL5B, GCLM, SNX6, ASPH, PPAN-P2RY11, AK4P3, BRMS1L, N4BP2, CYP1B1, STING1, ARMC9, PTP4A1,
ITPRIP, TMEM267, SNTB1, LCOR, TET2, PTPN12, CDK15, LIMD2, FRMD5, GPR180, KLHDC3, PCBD2, NUS1, MCL1, OSGIN1, ZNF880, RPS3A, GEN1, FOXD1, CIAPIN1, MAPK8, GORASP2, RAD54L2, NETO2, TNFRSF10C,
NNMT, PLOD2, GJA1, MFAP2, TNFRSF10B, SINHCAF, TVP23C-CDRT4, CEMIP2, KIF26B, SLC17A5, GYPC, ITGAV, TNFRSF10D, SLC6A9, KLHL24, RFX3, RASSF8, LMBR1L, DNAJB9, ARID4B, SCO2, ADM2, LRRC58, SERTAD3, EIF4B,
OXSR1, LYST, SLC35F5, NUDCD1, FAM156B, IFFO2, AP1AR, ABCA1, HOXA9, AGTR1, DAAM1, PLXNC1, NBDY, TRAM1, CANT1, RCC2, PABPC3, RNF182, PPP1R2P1, YOD1, FHIP2A, ETNK1, KLF9, RNF38, PURA,
PHACTR4, MT2A, PTPRJ, CIPC, BTF3L4, UBE2G1, RCN1, MAPRE2, EEIG1, CCNL1, CAP2, SMPDL3A, TACSTD2, CREBRF, ACER2, TSEN34, FOS, KLF7, NREP, ADGRG6, CNNM2, RBM39, PSAT1, ARRDC4, RASA2,
ZBED6, E2F3, H3-3A, WEE1, LIG4, FIBIN, FZD2, TIPARP, SCAMP1, TAS2R50, MTMR2, ARL8B, RLF, IRGQ, MDM2, IFI44L, POMK, ZSWIM4, IGF2BP3, ASNS, NOP53, SLC16A1, ANP32E, IGF1R, DHCR7,
METTL16, HMGB1, CACUL1, LRP12, CEBPG, RAD50, GPX3, GFRA1, ISG15, TOMM6, NEGR1, TAS2R36, IL6, FBXO28, PLSCR4, REV3L, ATP6V1G1, TAF13, ECSCR, TMEM245, ZNF35, PHGDH, SCARB2, CHAC1, UGCG,
MX2, COL7A1, CXCL2, TFPI, TRIB2, DCUN1D1, ZDHHC18, IFIT1B, ADAM19, PDP1, H3-5, MKLN1, HMGCS1, SREK1, MGST1, MAPK1IP1L, ISYNA1, TGFB2, ADGRL4, UPRT, ISCA1, PLK2, SLC35D2, FUT4, CCDC117,
IRF1, DDX52, SLC49A4, SETD5, TET1, TRIB3, COL8A1, JUNB, FAP, PEX19, SEMA7A, KDM3A, AK4, ISY1-RAB43, CSNK1G1, SPCS3, FBXO32, BAZ2B, ZMAT3, IL1RAP, VBP1, FUNDC1, TVP23B, SLC39A9, FBXO34,
SLC19A2, TRIB1, AJUBA, ANGPT1, ADAMTS10, TFB1M, SLC2A1, ZC3H11B, FILIP1L, G3BP2, SLC35A2, ZCCHC3, PBXIP1, ZNF148, CTH, KLHL28, CNOT7, B3GALT5, SOCS6, AMIGO3, COMMD3-BMI1, DAP3, HERPUD1, STBD1, ENTPD7,
HNRNPH1, ATXN1, ZC3H10, ARL5A, PPM1H, DCP2, ZFP36, SSR1, CLTA, ZNF800, ZMYM2, RAB43, SCG5, PPM1D, UNKL, NGF, PPP1R2B, CHMP1B, DCAF7, EID3, SDHAF2, COL5A2, MT1X, TLNRD1, SESN1,
FAM234B, RAB31, TDRP, TAS2R31, CCN1, PGRMC2, ADAM12, ZNF518A, NFKBIZ, JMY, RCAN2, FTL, INSIG1, CEBPD, STMP1, TXNIP, SEC24A, RNF217, FAM217B, EIF5A2, PPIF, APEX1, EGR1, ABCC5, SDC2,
PYM1, RAP2C, BRWD1, PLEKHA8, PANX2, TMEFF1, TMED2, IL6R, PAPPA, ZBTB20, ABHD4, TMEM64, SGK1, CDV3, MX1, CDKN2B, CRYBG1, HYCC2, PNPT1, TGIF2, COL11A1, AGO2, NAA60, ENPP1, PABPC1,
GXYLT1, ZNF281, PLEKHA3, G0S2, PPP6C, FAM229A, PHACTR2, GOLT1B, STK40, SIX4, TXNRD1, RYBP, RPL7L1, TAS2R43, DEDD2, YWHAB, PPP3CA, TSPAN6, ZHX2, WASF1, RHOB, SATB1, CXCL6, PMAIP1, MSC,
SMIM13, CITED2, RB1, SARAF, TSSC4, NR4A1, ADAM17, DDX3X, IST1, AKR1B15, P4HA1, IPMK, NEDD4, SLC6A6, STAT3, TAS2R33, RSL24D1, STX3, TBCEL, ATF4, MXD1, DICER1, GFPT1, MBTD1, FNDC3A,
TMEM177, PCDH9, PPT2, HTATIP2, AMIGO2, BNIP2, BLMH, PLEKHA8P1, TNFSF4, MEST, NQO1, JMJD1C, PRDX1, SNURF, GGCT, SLC2A14, YJEFN3, NUP50, RNF44, ABCC3, TMEM33, MTF2, GCC2, GABRE, NABP1,
NAP1L5, TAS2R30, ZZZ3, EOGT, ANKRD10, SLC7A5, SLC40A1, CSRNP1, AMMECR1, PLEKHB2, DISC1, AKR1B10, FAM156A, CXCL5, PARP8, SPATS2, LYSMD2, SLC7A6, APH1B, PELI1, TRA2B, COL4A1, NUDT9, PALS1, ASPN,
KLHL26, ZBTB43, LSM11, CXCL1, IFITM1, ISCU, GOLM2, DEXI, YBX3, ANKRD46, AGO3, VMP1, FIGN, LYPD1, CDK19, MIEF1, LBR, ITGB8, SHLD2, SAMHD1, TET3, SMYD3, IGIP, HSPA2, RANBP6,
NEK7, UBE2B, BTBD19, LMAN2L, MAPK6, RUFY2, SQSTM1, CHIC1, NR4A2, SKIL, ETS1, XAF1, PYHIN1, TCEAL8, SERPINE2, LDHA, FRAT2, ZC3HAV1L, MGARP, FAM222B, TM4SF1, HMGA2, RIT1, N4BP2L2, PEX11B,
PPT1, ZBTB18, OCIAD1, SLC39A8, PTAR1, CXCL3, SNX4, DTX3L, ARHGAP18, TUFT1, NSUN4, PPP2R1B, PDCD4, ADAMTS12, ACKR3, BMI1, EVI2A, AGO1

Gene list: PMC9010035-Table2.XLSX-up Sample2 Vs Sample 0-Unnamed 1
Study: PMC9010035
